TADA1 (Homo sapiens): relations recorded in curated interaction databases

TADA1 interacts with AK6 (IntAct/HPRD) [PMID 11564863, 28514442]; ATXN7 (IntAct/BioGRID) [PMID 24981860]; ATXN7L2 (BioGRID) [PMID 24981860]; ATXN7L3 (IntAct/BioGRID) [PMID 24981860, 26186194, 27601583, 28514442, 33961781]; CDH23 (BioGRID) [PMID 33961781]; COL1A1 (BioGRID) [PMID 33961781]; CPSF4 (BioGRID) [PMID 33961781]; CTLA4 (BioGRID) [PMID 33961781]; DR1 (BioGRID) [PMID 24981860]; EDC4 (BioGRID) [PMID 24981860]; ENY2 (BioGRID) [PMID 24981860, 35271311]; ESR2 (BioGRID) [PMID 29509190]; FOXR2 (IntAct/BioGRID) [PMID 26186194, 28514442, 33961781]; H3-4 (BioGRID) [PMID 20850016]; HCCS (IntAct/BioGRID) [PMID 26186194, 28514442, 33961781]; HNF4A (BIND/IntAct/BioGRID) [PMID 14988562, 35140242]; HNRNPU (IntAct/BioGRID) [PMID 26496610]; KAT14 (BioGRID) [PMID 24981860]; KAT2A (BioGRID) [PMID 20946988, 24981860, 31753913, 33961781]; KAT2B (IntAct/BioGRID/HPRD) [PMID 11564863, 24981860, 26186194, 28514442, 31753913, 33961781]; KLF6 (IntAct/BioGRID) [PMID 35140242]; LDLRAD1 (BioGRID) [PMID 33961781]; MAMDC4 (BioGRID) [PMID 33961781]; MBIP (BioGRID) [PMID 24981860]; MED19 (BioGRID) [PMID 35271311].
TADA1 interacts with MKI67 (IntAct/BioGRID) [PMID 26949251]; MYC (IntAct/BioGRID) [PMID 30415952, 35140242]; PCDHB3 (BioGRID) [PMID 33961781]; PLAC1 (IntAct/BioGRID) [PMID 26186194, 28514442, 33961781]; PTGES3 (BioGRID) [PMID 35271311]; RPSA2 (BioGRID) [PMID 33961781]; SF3B3 (BioGRID/HPRD) [PMID 11564863, 35271311]; SF3B5 (BioGRID) [PMID 26186194, 35271311]; SGF29 (IntAct/BioGRID) [PMID 20850016, 24981860, 26186194, 26496610, 28514442, 33961781]; SUPT20H (IntAct/BioGRID) [PMID 24981860, 26186194, 28514442, 33961781]; SUPT3H (BioGRID/HPRD) [PMID 11564863, 23044487, 24981860, 33961781]; SUPT7L (IntAct/BioGRID/HPRD) [PMID 11564863, 24981860, 26186194, 28514442, 33961781]; TADA2A (BioGRID) [PMID 24981860]; TADA2B (IntAct/BioGRID) [PMID 24981860, 26186194, 28514442, 33961781]; TADA3 (IntAct/BioGRID/HPRD) [PMID 11564863, 24981860, 26186194, 28514442, 33961781]; TAF10 (IntAct/BioGRID/HPRD) [PMID 11564863, 17643375, 19114550, 24981860, 26186194, 28514442 and 1 more]; TAF12 (IntAct/BioGRID/HPRD) [PMID 11564863, 24981860, 26186194, 28514442, 33961781, 35271311]; TAF5L (IntAct/BioGRID/HPRD) [PMID 11564863, 24981860, 26186194, 28514442, 33961781]; TAF6L (IntAct/BioGRID/HPRD) [PMID 11564863, 24981860, 26186194, 28514442, 33961781]; TAF9 (BioGRID/HPRD) [PMID 11564863, 24981860, 26186194, 28514442, 33961781]; TAF9B (IntAct/BioGRID) [PMID 24981860, 26186194, 28514442, 33961781]; TBP (BioGRID) [PMID 35271311]; TIPARP (BioGRID) [PMID 35439318]; TP53 (BioGRID) [PMID 18250150]; TP53BP1 (IntAct/BioGRID) [PMID 29656893].
TADA1 interacts with TRRAP (IntAct/BioGRID/HPRD) [PMID 11564863, 24981860, 26186194, 26496610, 28514442, 33961781 and 1 more]; USP22 (IntAct/BioGRID) [PMID 19615732, 24981860, 33961781, 35271311]; USP27X (BioGRID) [PMID 24981860]; USP51 (BioGRID) [PMID 24981860]; WDR37 (BioGRID) [PMID 24981860]; YEATS2 (BioGRID) [PMID 24981860]; ZZZ3 (BioGRID) [PMID 24981860].
TADA1 is affected by zinc atom (IntAct) [PMID 11564863, 14681455, 15115762, 18206972, 18250150, 18936164 and 8 more].
TADA1 is in a complex with ATXN7 (IntAct/CORUM) [PMID 11564863, 14681455, 15115762, 18206972, 18250150, 18838386 and 9 more]; ATXN7L3 (IntAct/CORUM) [PMID 11564863, 14681455, 15115762, 18206972, 18250150, 18838386 and 9 more]; ENY2 (IntAct/CORUM) [PMID 11564863, 14681455, 15115762, 18206972, 18250150, 18838386 and 9 more]; KAT2A (IntAct/CORUM) [PMID 11564863, 14681455, 15115762, 18206972, 18250150, 18838386 and 9 more]; KAT2B (IntAct) [PMID 11564863, 14681455, 15115762, 18206972, 18250150, 18936164 and 8 more]; SAP130 (CORUM) [PMID 18838386]; SF3B3 (IntAct/CORUM) [PMID 11564863, 14681455, 15115762, 18206972, 18250150, 18936164 and 8 more]; SF3B5 (IntAct) [PMID 11564863, 14681455, 15115762, 18206972, 18250150, 18936164 and 8 more]; SGF29 (IntAct/CORUM) [PMID 11564863, 14681455, 15115762, 18206972, 18250150, 18838386 and 9 more]; SUPT20H (IntAct/CORUM) [PMID 11564863, 14681455, 15115762, 18206972, 18250150, 18838386 and 9 more]; SUPT3H (IntAct/CORUM) [PMID 11564863, 14681455, 15115762, 18206972, 18250150, 18838386 and 9 more]; SUPT7L (IntAct/CORUM) [PMID 11564863, 14681455, 15115762, 18206972, 18250150, 18838386 and 9 more]; TADA2B (IntAct/CORUM) [PMID 11564863, 14681455, 15115762, 18206972, 18250150, 18838386 and 9 more]; TADA3 (IntAct/CORUM) [PMID 11564863, 14681455, 15115762, 18206972, 18250150, 18838386 and 9 more]; TAF10 (IntAct/CORUM) [PMID 11564863, 14681455, 15115762, 18206972, 18250150, 18838386 and 9 more]; TAF12 (IntAct/CORUM) [PMID 11564863, 14681455, 15115762, 18206972, 18250150, 18838386 and 9 more]; TAF5L (IntAct/CORUM) [PMID 11564863, 14681455, 15115762, 18206972, 18250150, 18838386 and 9 more]; TAF6L (IntAct/CORUM) [PMID 11564863, 14681455, 15115762, 18206972, 18250150, 18838386 and 9 more]; TAF9 (IntAct/CORUM) [PMID 11564863, 14681455, 15115762, 18206972, 18250150, 18838386 and 9 more]; TRRAP (IntAct/CORUM) [PMID 11564863, 14681455, 15115762, 18206972, 18250150, 18838386 and 9 more]; USP22 (IntAct/CORUM) [PMID 11564863, 14681455, 15115762, 18206972, 18250150, 18838386 and 9 more].